Gene list: GIGYF2
Species: Homo sapiens
Database: Harmonizome dataset Pathway Commons Protein-Protein Interactions
Description: GRB10 interacting GYF protein 2. This gene contains CAG trinucleotide repeats and encodes a protein containing several stretches of polyglutamine residues. The encoded protein may be involved in the regulation of tyrosine kinase receptor signaling. This gene is located in a chromosomal region that was genetically linked to Parkinson disease type 11, and mutations in this gene were thought to be causative for this disease. However, more recent studies in different populations have been unable to replicate this association. Alternative splicing results in multiple transcript variants. [provided by RefSeq, May 2013] (NCBI Entrez Gene Database, 26058)
Link: http://www.ncbi.nlm.nih.gov/gene/26058
Set type: interacting protein
Association: protein-protein associations from low-throughput or high-throughput protein-protein interaction data
Measurement: association by data aggregation

Genes (715):
ABLIM1, ABR, ACAP2, ACOT11, ACTN4, ADAM10, ADRM1, AGAP3, AGK, AGO2, AHNAK, AIDA, AIRE, AKT1S1, AMOT, AMPD2, ANKRD11, ANXA1, ANXA11, ANXA2, ANXA3, ANXA4, ANXA5, ANXA6, ANXA7,
ANXA9, AP1G1, AP1M2, AP2A1, AP2B1, AP3D1, APC, ARAF, ARAP1, ARCN1, ARF1, ARF4, ARHGAP35, ARHGAP8, ARHGEF10L, ARHGEF2, ARL1, ARL2, ARL6IP1, ARL8A, ASAH1, ASPSCR1, ATAD3B, ATG5, ATG7,
ATM, ATN1, ATP6V0C, ATP6V0D1, ATP6V1A, ATP6V1B2, ATP6V1C1, ATP6V1C2, ATP6V1D, ATP6V1E1, ATP6V1G1, ATP6V1H, AURKB, BAD, BAIAP2, BAZ1A, BAZ1B, BCAP29, BCAP31, BCCIP, BET1, BIN1, BLOC1S5, BLOC1S6, BLTP3B,
BMI1, BRAF, BUB3, CAB39, CACYBP, CADPS2, CALR, CAMKK1, CANX, CAPRIN1, CASK, CBL, CCDC50, CCDC6, CCND1, CDC25C, CDC27, CDC37, CDC42, CDC42BPB, CDC42EP1, CDC5L, CDIPT, CDK1, CDK16,
CDK17, CDK18, CDK2, CDK4, CDK5, CDKN1A, CENPV, CEP170, CEP170B, CEP250, CEP57, CEP76, CFL1, CHD3, CHD4, CHMP1A, CHMP1B, CHMP2A, CHMP5, CHP1, CISD2, CKAP5, CLASP1, CLASP2, CLTA,
CLTC, CNN2, CNOT9, CNPY3, COG3, COG4, COMMD3, COPB1, COPB2, COPE, COPG1, COPZ1, CPNE1, CPNE3, CRTC2, CRTC3, CS, CSNK1A1, CSNK2A2, CTNNB1, CTNND1, CYFIP2, CYLD, DCTN2, DCTN3,
DDX20, DDX6, DENND1A, DENND4A, DENND4C, DGKK, DGKQ, DIAPH1, DIDO1, DIS3L, DMTN, DNAJA1, DNAJA2, DNM2, DNMBP, DOCK1, DOCK11, DOCK5, DOCK6, DST, DUSP3, DYNC1H1, DYNC1I2, DYNC1LI2, ECSIT,
EDC3, EHD1, EHD4, EIF2B1, EIF2B2, EIF2B3, EIF2B4, EIF2B5, EIF2D, EIF4A2, EIF4B, EIF4E2, ELAVL1, ELMO3, EMD, EPB41L2, EPB41L3, EPHA2, EPS8, EPS8L2, EPS8L3, ERGIC1, ERGIC3, ERLIN1, ERLIN2,
EXO1, EXOC1, EXOC2, EXOC3, EXOC4, EXOC5, EXOC6, EXOC7, EXOC8, EXOSC1, EXOSC10, EXOSC2, EXOSC3, EXOSC4, EXOSC5, EXOSC6, EXOSC7, EXOSC8, EXOSC9, FARSA, FASN, FBXO45, FGD4, FKBP4, FKBP5,
FKBP8, FLNB, FLOT1, FNBP1L, FOXO3, FRMPD3, FXR1, G3BP1, GAA, GAPVD1, GARRE1, GBF1, GDI2, GEMIN4, GIGYF1, GLYR1, GNA11, GNAI1, GNAI2, GNAI3, GNAS, GNB1, GOLIM4, GOLPH3, GOPC,
GOSR1, GOSR2, GPRC5A, GRB10, GRB2, GRIP1, GRIPAP1, GSK3B, GTSE1, HBS1L, HCFC1, HDAC4, HDAC5, HDAC7, HGS, HLA-C, HOOK1, HSP90AA1, HSP90AB1, HSPA1B, HSPA4, HSPA8, HTT, ILKAP, IPCEF1,
IQGAP1, IQGAP2, IQGAP3, IRS2, IRS4, IST1, IVNS1ABP, JAK1, KCTD6, KEAP1, KIAA0930, KIAA1671, KIF1A, KIF1B, KIF1C, KIF20B, KIF2A, KIF4A, KIF5B, KIFC1, KLC1, KLC2, KLC4, KSR1, LAMP1,
LARP1, LGALS3BP, LGMN, LGR4, LGR5, LIMA1, LIN7C, LMO7, LRCH4, LRP10, LUZP1, MAD2L1, MAGED2, MAP2K1, MAP2K2, MAP2K3, MAP2K4, MAP3K2, MAPK1, MAPK14, MAPK3, MAPK7, MAPK8, MAPK8IP3, MAPKAPK3,
MAPRE1, MARK1, MARK2, MARK3, MAST2, MCM2, MOSPD2, MPHOSPH9, MRE11, MTMR12, MTOR, MTREX, MVP, MYC, MYCBP2, MYH9, MYO6, MYO7B, MYOF, NADK, NAPG, NAV1, NCAPG, NCKAP1, NCKIPSD,
NELFA, NELFB, NET1, NF1, NIBAN2, NRAS, NRBP1, NRF1, NSF, NSMCE3, NUDC, NUP153, NUP50, OSBP, OSBPL10, OSBPL9, OTUD1, PABPC1, PAK4, PARP8, PCK1, PDCD4, PDCD6, PDCD6IP, PDRG1,
PDS5A, PDS5B, PFKFB2, PGAM5, PHB1, PHB2, PHLDB2, PI4KB, PIK3C2A, PIK3C2B, PIK3R1, PIN1, PITPNA, PITPNB, PKN2, PKP2, PLA2G4A, PLA2G4B, PLEC, PLEK2, PLEKHA2, PLEKHA5, PLEKHA7, PLEKHF2, PLEKHG3,
PLEKHH1, PLIN3, PLS1, POLR1A, POLR1B, POLR1C, POLR2E, PPFIA1, PPFIBP1, PPM1A, PPM1H, PPP1CA, PPP1CB, PPP1R7, PPP1R9B, PPP2CA, PPP2R5D, PPP4R3A, PPP5C, PRAF2, PRKAB1, PRKAG1, PRKAR2A, PRKCD, PRKDC,
PRPF6, PRPF8, PSEN1, PTK2, PTP4A1, PTPN1, PTPN13, PTPN14, PUM1, R3HDM1, R3HDM2, RAB10, RAB11B, RAB11FIP1, RAB11FIP2, RAB13, RAB14, RAB17, RAB18, RAB19, RAB1A, RAB21, RAB23, RAB2A, RAB33B,
RAB35, RAB3GAP1, RAB43, RAB5A, RAB5B, RAB5C, RAB6A, RAB7A, RAB8A, RAB9A, RABAC1, RABEP1, RABL3, RABL6, RAC1, RACGAP1, RACK1, RAD50, RAE1, RAF1, RALA, RALB, RALGPS2, RAN, RANBP1,
RANBP17, RANGAP1, RAP1A, RAP1GDS1, RAP2B, RAPGEF4, RAPGEF6, RASAL2, RASL11A, RBM12, RBX1, REEP4, RHEB, RHOA, RHOT1, RHOT2, RICTOR, RIF1, RIMS1, RINT1, RMND1, RPAP3, RPS6KA5, RRAS2, RSF1,
RSU1, RTKN, RTN3, SACK1B, SACM1L, SAMD4A, SAMD4B, SAR1A, SCAMP1, SCAMP2, SCAMP3, SCARB2, SCFD1, SCFD2, SCP2, SDF4, SEC22B, SEC23A, SEC31A, SEC61A1, SEC61B, SEL1L, SEPTIN10, SEPTIN11, SEPTIN14,
SEPTIN2, SEPTIN7, SEPTIN8, SEPTIN9, SF3B2, SFT2D3, SGK3, SH3PXD2A, SH3RF1, SH3RF3, SHB, SHKBP1, SHROOM3, SIGMAR1, SIPA1L1, SIPA1L3, SIRT7, SKP1, SLC25A33, SLC30A9, SMAD2, SMAD4, SMC1A, SMC2, SMC3,
SMC4, SMN2, SNAP23, SNF8, SNPH, SNRPB, SNRPC, SNRPN, SNX1, SNX12, SNX13, SNX14, SNX2, SNX3, SNX4, SNX5, SORBS1, SORBS2, SPECC1L, SPRYD3, SPTBN1, SRGAP2, SSBP1, SSX2IP, STAG1,
STAM, STAMBPL1, STARD10, STARD5, STAT1, STAT3, STEAP3, STIP1, STK3, STOML2, STUB1, STX12, STX16, STX17, STX18, STX3, STX4, STX5, STXBP2, STXBP3, SUMO1, SWAP70, SYK, SYNE2, SYNJ2BP,
TAGLN2, TANC2, TAP1, TAP2, TARDBP, TBC1D1, TBC1D22A, TBC1D22B, TBC1D4, TBC1D5, TCEAL1, TCEAL2, TCEAL4, TEC, TFRC, TJP1, TJP2, TLN1, TLN2, TM9SF1, TMED10, TNFAIP8, TNRC6B, TOM1, TOMM34,
TP53, TP53BP2, TPD52L1, TPX2, TRAPPC3, TRAPPC4, TRIM24, TRIM28, TRIM32, TRIP12, TRRAP, TSC2, TTC28, TTC4, TUBA1A, TUBAL3, TUBB, TUBB2B, TUBB4B, TUBGCP3, TXLNA, TXLNG, U2AF1L4, U2AF2, UBC,
UBD, UCHL3, UHRF1, ULK3, UNC93B1, URGCP, USE1, USH1C, USP11, USP4, USP54, USP7, USP8, USP9X, VAC14, VAMP3, VAMP7, VAMP8, VAPA, VAPB, VASP, VAV2, VCP, VIPAS39, VPS16,
VPS18, VPS25, VPS26A, VPS28, VPS29, VPS33A, VPS33B, VPS35, VPS36, VPS37B, VPS4A, VPS4B, VPS51, VTA1, VTI1A, WASF2, WASHC2A, WASL, WBP11, WNK1, XIAP, XPO4, XPO7, XPOT, YBX1,
YWHAB, YWHAE, YWHAG, YWHAH, YWHAQ, YWHAZ, ZCCHC8, ZFP36L2, ZFPL1, ZFYVE1, ZNF24, ZNF598, ZW10, ZWILCH, ZWINT
